transmembrane receptor protein serine/threonine kinase signaling pathway (GO:0007178)
Caenorhabditis elegans, WormEnrichr library GO Biological Process AutoRIF Predicted zscore

Set type: genes predicted for the term from their co-expression with genes already linked to it

Genes (200):
pqn-39 asd-1 ekl-4 C40A11.2 his-72 dpy-21 bath-9 lsy-12 cks-1 dpy-27 tam-1 ZK484.3 C34F6.9 bet-1 F57G12.1 C06A6.2 mbk-2 rsp-4 epn-1 cdc-14 K10C3.4 E02D9.1 cdl-1 sto-1 F35A5.8
hmg-11 die-1 jamp-1 lgg-2 F57A8.1 kin-19 epc-1 Y37E11AM.2 K04B12.2 tres-1 efhd-1 EEED8.15 swsn-1 T23F11.4 cec-1 unc-62 taf-3 atz-1 arx-6 flwr-1 atg-18 sys-1 F36D4.5 mig-2 gnrr-2
rab-14 T23C6.4 F52G3.1 attf-2 C06E1.1 wnk-1 nrd-1 egl-27 C52B9.8 elt-1 dct-1 nova-1 T24B8.3 dsh-1 lin-66 kal-1 pkn-1 sex-1 cit-1.2 pha-4 ebax-1 cyd-1 obr-3 let-19 cst-1
swsn-7 lsy-2 irx-1 fox-1 sdn-1 puf-9 ztf-29 swsn-3 alg-2 hmg-1.1 cls-3 skr-19 T09B4.5 T05H4.11 rnp-1 dpy-22 dpff-1 F54E7.9 spat-3 mec-8 T22B7.4 C33D9.6 gldi-4 hpl-1 goa-1
chd-7 bet-2 F31A3.5 nhr-46 epg-9 Y49A10A.2 F33E2.5 miz-1 T26C12.3 hmg-1.2 ldb-1 hpk-1 F09C8.2 F48F7.6 eya-1 baz-2 sto-4 R04E5.8 M01B2.10 R11G1.7 mnp-1 cec-8 ceh-20 fbxc-51 R02D5.1
C16H3.3 gei-4 T28F4.1 hil-3 F41E6.5 C05D9.7 nra-3 ZK1053.4 pptr-1 ain-1 epg-7 inx-2 elof-1 ubc-3 cey-1 C35E7.5 his-24 pqn-53 swan-2 flcn-1 ags-3 arrd-4 Y54G11A.9 daf-1 let-607
F38B7.3 ceh-38 ksr-1 tag-120 cbp-1 let-526 syx-3 sek-3 unc-84 C09E7.4 F20C5.6 lsy-22 C56E6.2 nsy-1 F59C12.3 swsn-4 let-418 F52D10.2 pix-1 R10E4.1 plr-1 atf-6 skr-21 cdc-25.2 cht-1
coh-1 F46H5.2 inx-3 nfyb-1 T19H5.4 lin-26 ceh-16 C05E11.3 hrpa-1 pbrm-1 igcm-3 jmjd-2 pqn-21 ceh-86 F13C5.2 F31E8.4 chdp-1 arf-1 C14A11.9 F54D5.5 sam-4 ceh-58 hlh-2 dnj-14 htz-1
